microRNA set: cell chemotaxis (GO:0060326)
Species: Mus musculus
Database: miEAA, GO Annotations indirect mature

microRNAs (120):
- mmu-let-7b-5p
- mmu-let-7e-5p
- mmu-miR-105
- mmu-miR-106a-5p
- mmu-miR-10a-5p
- mmu-miR-10b-5p
- mmu-miR-1187
- mmu-miR-1188-5p
- mmu-miR-1192
- mmu-miR-1195
- mmu-miR-1197-3p
- mmu-miR-1198-5p
- mmu-miR-124-3p
- mmu-miR-126a-3p
- mmu-miR-128-3p
- mmu-miR-129-1-3p
- mmu-miR-129-2-3p
- mmu-miR-140-5p
- mmu-miR-146a-5p
- mmu-miR-149-5p
- mmu-miR-150-5p
- mmu-miR-15a-5p
- mmu-miR-16-5p
- mmu-miR-17-3p
- mmu-miR-17-5p
- mmu-miR-181a-5p
- mmu-miR-1896
- mmu-miR-190a-5p
- mmu-miR-1929-5p
- mmu-miR-1936
- mmu-miR-193b-3p
- mmu-miR-1953
- mmu-miR-1971
- mmu-miR-1981-5p
- mmu-miR-19b-3p
- mmu-miR-20a-5p
- mmu-miR-20b-5p
- mmu-miR-210-3p
- mmu-miR-219a-5p
- mmu-miR-221-3p
- mmu-miR-222-3p
- mmu-miR-223-3p
- mmu-miR-24-3p
- mmu-miR-26a-5p
- mmu-miR-26b-5p
- mmu-miR-27b-3p
- mmu-miR-291a-3p
- mmu-miR-294-3p
- mmu-miR-295-3p
- mmu-miR-296-3p
- mmu-miR-297a-5p
- mmu-miR-297b-3p
- mmu-miR-297b-5p
- mmu-miR-297c-5p
- mmu-miR-298-5p
- mmu-miR-29a-3p
- mmu-miR-29b-1-5p
- mmu-miR-29b-3p
- mmu-miR-301b-3p
- mmu-miR-302a-3p
- mmu-miR-302b-3p
- mmu-miR-302d-3p
- mmu-miR-3057-3p
- mmu-miR-3064-5p
- mmu-miR-3065-5p
- mmu-miR-3082-5p
- mmu-miR-3085-3p
- mmu-miR-3089-5p
- mmu-miR-3090-3p
- mmu-miR-31-5p
- mmu-miR-3100-5p
- mmu-miR-3110-5p
- mmu-miR-329-3p
- mmu-miR-339-5p
- mmu-miR-340-5p
- mmu-miR-344-3p
- mmu-miR-344c-3p
- mmu-miR-3470a
- mmu-miR-3473d
- mmu-miR-34b-5p
- mmu-miR-362-3p
- mmu-miR-362-5p
- mmu-miR-381-3p
- mmu-miR-384-3p
- mmu-miR-421-3p
- mmu-miR-425-5p
- mmu-miR-449a-5p
- mmu-miR-450b-3p
- mmu-miR-466a-3p
- mmu-miR-466a-5p
- mmu-miR-466d-3p
- mmu-miR-466d-5p
- mmu-miR-466e-3p
- mmu-miR-466e-5p
- mmu-miR-466f-3p
- mmu-miR-466i-3p
- mmu-miR-466i-5p
- mmu-miR-466k
- mmu-miR-466l-5p
- mmu-miR-466p-5p
- mmu-miR-467f
- mmu-miR-467g
- mmu-miR-484
- mmu-miR-495-3p
- mmu-miR-499-5p
- mmu-miR-511-3p
- mmu-miR-5113
- mmu-miR-5125
- mmu-miR-5127
- mmu-miR-532-3p
- mmu-miR-539-3p
- mmu-miR-541-5p
- mmu-miR-669f-3p
- mmu-miR-674-5p
- mmu-miR-675-3p
- mmu-miR-706
- mmu-miR-709
- mmu-miR-758-3p
- mmu-miR-9-5p
- mmu-miR-93-5p
